hsa-miR-3688-3p
Homo sapiens, Harmonizome dataset TargetScan Predicted Conserved microRNA Targets

Link: http://www.targetscan.org/cgi-bin/targetscan/vert_70/targetscan.cgi?mirg=hsa-miR-3688-3p
Set type: microRNA
Association: target gene-microRNA associations predicted using conserved miRNA seed sequences
Measurement: association by computational motif search

Genes (609):
NUDT11, TSLIG3B, MAGI1, ADAMTS17, C9orf40, PRKAB2, KCTD18, INPP5E, GNB2, FOXF1, MBD2, B3GNT5, RAC1, DYNLT1, MBOAT4, SMARCAD1, PTPN14, PPP4R3B, EVI5, PPP1R18, MYH10, FNBP1L, ZFYVE28, AMOT, FILIP1L,
TENM3, CBL, VAV3, CAND1, ADAMTS1, OAZ2, LEPROTL1, IMPACT, CCT2, INO80D, KPNA1, TANC1, KCNQ3, NEU3, ATP10B, CPEB4, ADD3, TMEM237, SREK1IP1, ADK, SENP2, SEPTIN7, CAMK1, OGFOD1, PPP1CC,
CDH13, KHDRBS3, IL1RAP, MPLKIP, CSRNP1, DIDO1, MAPKAP1, SAFB2, DHX35, JAK2, CCNY, DPF3, CBX5, RSBN1L, PRRC2B, IL22, RAB33A, CTLA4, PLEKHF2, SVEP1, ZDBF2, RAB1A, SLC6A8, C1orf174, TOMM20L,
LSAMP, GABRA4, KCNIP4, CREB3L2, TACC1, MOSMO, MAGOHB, CSNK2A2, TLCD4, ZFP1, JMJD1C, VSTM4, SIN3A, CNOT6L, H3-3A, PEG3, WDR82, UTS2B, UBR2, RCN2, LHX4, UBR5, NSD2, POGLUT3, GALNT13,
LGI1, MAPK10, BLOC1S2, PRRC2C, RBM12, BET1, CCSAP, RANBP9, CCBE1, CA2, GGACT, FRMD4B, EPC2, ATXN1, SH3KBP1, NBEA, APLP2, PTGR2, WAPL, SLC39A10, EIF4E, ARID4B, SNTN, CCAR2, CLINT1,
LRP12, ARHGAP26, MEX3C, CYFIP2, PPEF1, UBE2V1, RUNDC3B, RAB11A, PEDS1-UBE2V1, SATB2, PELI2, GABPA, NOG, NEUROD4, TMEM178B, SCRT2, SAMD12, POFUT2, TBCC, STEAP2, DLGAP1, HNRNPH2, RORA, ANKEF1, RNF149,
RSU1, SPCS3, ANKRD34B, NAA30, PCDH18, NRSN1, HDLBP, RYBP, RAB29, PDIA6, GALK2, PPARGC1B, GCA, COG2, GMEB2, ATG14, SMCHD1, INTS6, EDC4, HDAC2, NPY1R, CCDC126, ARL3, PLPP5, KCNJ10,
SIKE1, MIA3, EIF5B, SPEF2, KDM3B, FOS, FCHO2, KIAA1549, ACSL4, CWF19L1, PLPPR5, GLIS3, CTCF, BAZ2B, ARHGAP39, CR2, UTP15, YPEL4, TEX15, ZBBX, FABP2, LAPTM4A, MOBP, SARNP, EWSR1,
SDHB, IL10, AGGF1, FGFR1OP2, AFF3, FBN1, RAPGEF2, RMI2, MZT1, UPK1B, MGST2, TM9SF3, KMO, UBE2D2, ERBB4, CCT3, KPNA6, BMP7, ZIC3, UNC13B, SRSF4, DPH6, IKZF2, BRWD3, KLHL27,
WDR26, TGIF2-RAB5IF, RAB5IF, PRKD3, UBE2G1, LMOD1, BRME1, SLC1A3, UTP14C, GRIN3A, PKIA, KIAA1191, TAF4, DCUN1D2, SMARCA4, BAG5, HOMER1, PHRF1, ZNF706, EVI2B, EIF2S1, NT5C2, RNF44, MIER1, TM2D2,
ABCD2, ARMC1, LMO4, MAP4, RBFOX2, SSBP3, BMPR2, SERP1, ITGA9, PIP4K2B, PFKFB3, MSTN, KCNE4, CCND2, GNPDA2, RARB, EFNB3, NIPBL, ATP8B1, CUX2, TAGLN2, FMR1, BCAP29, MED1, PLTP,
OTUD7A, HNRNPU, VCF1, SPINK5, CCDC6, TOX, RASGRF1, UBE2D1, TNFRSF21, TMEM106B, KRAS, SLC71A1, LETM1, THEMIS, PBX1, ADGRL2, TRAPPC3, KIAA0408, XPO4, SNX1, SPIRE1, DKK2, PDE10A, PGAP1, COL19A1,
CAMKK2, KLF3, SPRY3, SOS1, NREP, NCAM1, PRICKLE2, ZC3H12C, EDA, C9, FGF13, TCEANC2, TNFRSF19, IGF1, DPP8, SP3, GRM7, PPP1R8, INPP5A, GRID1, TENT5D, CNBP, SLC25A12, PAX6, PKHD1,
ARHGEF6, MRTFB, TMTC1, ITGA2, CHST11, C1orf21, CDK8, MRS2, POM121C, ADAM9, CLSTN2, WNK1, LHX6, RPRD1B, POM121, NPAS4, SFR1, SH2D4B, VPS35, DIPK1A, PTGER3, KCNH1, ERGIC1, SMIM8, CS,
TOMM20, NECAB1, SPATA3, PUS10, ACTN2, ARRDC3, TRIM32, TRIM9, MAP2K4, TMEM116, ILDR2, CRKL, STBD1, PAPPA, KLF13, NYAP2, RASGEF1B, TCF12, PTP4A1, ENC1, ZFP91, ARMC8, HR, TSHZ2, ZFYVE9,
SGK1, TMEM37, N4BP2, SHC3, STX16, APBB2, SERPINB8, UBXN7, MAB21L1, IL1R1, TXLNA, ATP6V0D2, SLC18A2, ELL2, ARK2C, MON2, HBEGF, LRFN2, RBM22, GRIA2, PLEKHG3, VGLL3, PDIK1L, TNRC6C, HYCC2,
SPRED1, ADAM12, YWHAQ, SIAE, SREK1, RIMBP2, CDK5R1, RPRD1A, ERP44, KCNA3, KCNA5, ACTR2, SYNPO2, LARP4B, TNKS2, RHBDL3, PABPC1L2B, PABPC1L2A, FSTL4, CEP44, DPYSL3, MBOAT1, KLF6, KAT6B, CPEB1,
GPATCH8, PKNOX2, MSRB3, TFDP2, FAM169A, RNASEL, SSR3, ZIC1, TNFRSF9, ATXN7L3, CD93, DDX52, TCF20, KPNA4, TYRO3, ASB7, RAP2B, DCUN1D5, SAMD5, SLC30A9, TPM4, RBM12B, SLC8A1, SMARCA5, MTF1,
ACVR1C, ZDHHC21, OSGIN2, MID1, FOXP2, MEIS1, MFAP3, HLF, SLC24A4, C14orf119, NOL4L, NALF2, CCNT2, SIK2, MMP14, KIF1C, SLC23A2, ATXN3, ATG16L1, ZFHX3, FGF12, EPHA4, CBFA2T2, BRD3, RTKN2,
CEP85L, ADCY6, ERMN, SRGAP1, SLC35G1, TSPAN33, SGCD, SYNPO, DIO1, PJA2, NF1, GNAI3, TFRC, SLCO3A1, FBXL20, BDP1, PLXNA4, OSM, NFAM1, UBL3, TRERF1, TANC2, CASC3, RUMY2, C16orf54,
ABI2, RAB35, RUMY4, UBE2QL1, TLL1, RUMY1, ARF3, GRB10, PURB, DCAF10, STRN, RBM20, CPLX3, DDX3X, DSEL, CMTR1, RIMKLB, SPPL3, KDM1B, ONECUT2, CACUL1, OSBPL3, MDM4, RBBP9, SYT9,
MAP2, LHFPL2, NFIB, NAV1, EIF4E3, HTR2C, ATRNL1, MOB1B, RPP30, USP46, NFIA, LARP1, USP13, DDX3Y, TGFA, PANK1, HOOK3, ZNF436, SYNCRIP, CDH6, SLC30A8, BNC2, CPLX2, GINS4, PRTG,
CHIC1, RBBP4, SHANK2, KLHL28, JDP2, TAB3, ZBTB47, DESI2, PDK3, SYT1, ATP2B2, RPS6KB1, CREBZF, GFRA1, PCLO, APPBP2, LONRF2, BTBD9, KIAA0232, HIPK2, SCAI, RAB27B, MTURN, TNKS, UCHL5,
HLCS, RIMS3, TNFSF15, TMOD2, LIX1, MTCL3, SHISA9, B4GALT5, TAOK1, STX3, LPP, FXR1, DCLK1, SYNRG, ABLIM1, SV2B, PABPC4L, BCL11A, SP1, TNPO1, RALGAPB, ATP2B4, DLG2, SPAG9, ARFGEF3,
VPS53, AGFG1, PLCXD3, GJA3, MBNL1, CLIC5, ADAT2, NEXMIF, NPTXR
